GO term: interleukin-3 receptor activity
Species: Homo sapiens
Database: Gene Ontology annotations
Description: Combining with interleukin-3 and transmitting the signal from one side of the membrane to the other to initiate a change in cell activity.
Identifier: GO:0004912
Synonyms: IL-3 receptor activity; IL-3R
Parent terms: is a cytokine receptor activity
Aspect: molecular function
Evidence codes: IDA direct assay; IEA electronic annotation; NAS non-traceable author statement; TAS traceable author statement

Genes annotated directly (2):
- CSF2RB (colony stimulating factor 2 receptor subunit beta): contributes to, TAS PMID:9410898
- IL3RA (interleukin 3 receptor subunit alpha): enables, TAS PMID:1833064; IDA (occurs in plasma membrane) PMID:29374162; IEA

Complexes and other annotated entities (1):
- Interleukin-3 receptor-ligand complex: enables, NAS PMID:10851052
